sphingosine biosynthetic process
Drosophila melanogaster, Gene Ontology annotations

The chemical reactions and pathways resulting in the formation of sphingosine (sphing-4-enine), trans-D-erytho-2-amino-octadec-4-ene-1,3-diol, a long chain amino diol sphingoid base that occurs in most sphingolipids in animal tissues.

Identifier: GO:0046512
Synonyms: sphingosine anabolism; sphingosine biosynthesis; sphingosine formation; sphingosine synthesis
Parent terms: is a sphingosine metabolic process; is a diol biosynthetic process; is a sphingoid biosynthetic process
Aspect: biological process
Evidence codes: IBA biological aspect of ancestor; ISS sequence or structural similarity

Genes annotated directly (1):
- CG34194 (uncharacterized protein): involved in, ISS

Genes annotated directly: involved in, IBA (6):
- Spt-I (Serine palmitoyltransferase subunit I)
- Sk1 (Sphingosine kinase 1)
- Sk2 (Sphingosine kinase 2)
- Mulk (Multi-substrate lipid kinase)
- CDase (Ceramidase)
- lace (lace)
